# H3K9me3 Colonic Mucosa

Organism: Homo sapiens
Source: Enrichr library Epigenomics Roadmap HM ChIP-seq
Set type: genes marked by a histone modification in a cell type, from ChIP-seq
Resource: http://www.roadmapepigenomics.org/

Genes (438):
ABCA17P, ABCA3, ABCD1, ACOXL, ACTA1, ACTL6B, ADAMTS20, ADNP2, ADRA1A, ADRB1, ADRB3, AFG3L1P, AKR1E2, ALK, ALOX5, ALX1, ANKRD34C, ANPEP, AP1S2, ARHGAP6, ATP6AP1, AURKC, BAIAP3, BIRC8, BSX,
CACNG4, CADPS, CARTPT, CBR1, CCKBR, CCNA1, CCT8L1P, CCT8L2, CDA, CDC27, CDH8, CHL1, CHRDL2, CIDEA, CITED1, CITED2, CLDN11, CLDN3, CNBD1, CNKSR2, CNTFR, COL25A1, COX8C, COXFA4L2, CPLX2,
CPNE5, CRMP1, CRYBA2, CXCL5, CXCL6, DCAF12L1, DCAF12L2, DCAF4, DCAF4L1, DCAF4L2, DCAF8L1, DCAF8L2, DEFB119, DGKK, DGKZ, DIO3, DKK2, DLGAP1, DLX3, DLX6, DNAJC22, DNER, DNM3, DOCK3, DPYSL5,
DTX1, DUSP9, EFS, EGFL6, ELFN1, EMX2, EOMES, EPHB1, ERG, ESX1, F13A1, FAAH, FAM162B, FAM167A, FAT4, FBN2, FERD3L, FEZF1, FGF10, FHL1, FIGNL1, FLRT2, FLT1, FOXB2, FOXC2,
FOXD3, FOXE1, FOXF1, FOXL2, FOXP2, FRMPD1, FSIP2, FZD2, FZD9, G6PD, GABRG3, GAD2, GLS2, GNB4, GPR101, GPR158, GPR25, GPR6, GREM1, GRID1, GRIN1, GRIN3A, GSPT2, GSX2, HCK,
HDAC6, HDGFL1, HEPHL1, HOXA9, HOXB8, HOXC13, HOXC4, HOXC5, HOXC6, HOXD10, HS3ST2, HS3ST3A1, HS3ST3B1, HSPA12B, HTR1B, HTR2C, HTR5A, IGF2BP3, INHBB, INSM2, IQSEC1, ISL2, JAKMIP1, KCNA3, KCNA4,
KCNC3, KCNG3, KCNJ4, KCNK10, KCNK12, KCNK3, KCNN1, KDM3A, KDM3B, KIF2B, KLC3, KLF14, KLHDC7B, KLHL34, KLRC1, KLRC4, KRTAP10-1, KRTAP10-10, KRTAP10-11, KRTAP10-12, KRTAP10-2, KRTAP10-3, KRTAP10-4, KRTAP10-5, KRTAP10-6,
KRTAP10-8, KRTAP10-9, KRTAP11-1, KRTAP12-2, KRTAP12-3, KRTAP24-1, LAMC3, LAPTM4B, LAS1L, LEP, LHX1, LHX9, LIPG, LONRF3, LOXL2, LRRC3B, LTF, MAB21L1, MAGEC2, MAL2, MALL, MAMLD1, MAOA, MAP7D2, MCC,
MCOLN3, MDGA2, MEGF10, MEOX2, MEX3B, MIR1-1, MIR124-2, MIR136, MIR192, MIR194-2, MIR379, MIR432, MIR615, MIR9-1, MKX, MYH10, MYO1B, NANOS2, NEFH, NEFL, NEFM, NETO1, NEUROD1, NEUROG1, NKX2-4,
NOL4, NOS3, NPBWR1, NR2E1, NRBF2, NRG3, NTSR2, NUAK1, NUDT10, NUDT11, NUP62CL, NXPH4, OFD1, OGT, OLIG1, OLIG3, OR10AD1, OR10H3, OR10H4, OR10Q1, OR2AT4, OR2L13, OR2T1, OR2T6, OR2Z1,
OR4M1, OR4M2, OR4M2B, OR5L1, OR5L2, PAPOLB, PAQR9, PAX7, PCDH17, PCDH8, PCDHA1, PCDHAC1, PCDHB11, PCDHB12, PCDHB5, PCDHB6, PCDHGA1, PCDHGA3, PCDHGA4, PCDHGA5, PCDHGA6, PCDHGA8, PCDHGC5, PCP4L1, PDE2A,
PDE4A, PDZD4, PEG10, PENK, PHOX2A, PLD4, PLK5, PNMA2, POMC, POU3F2, POU3F4, PQBP1, PRDM12, PRDM14, PRDM7, PRDM9, PRR23A, PRR23B, PRR23C, PRSS38, PTGDR, PTGER3, PTPRU, PVALB, QRFPR,
RAB37, RALYL, RANBP17, RASD1, RASGRF1, RASL10A, RASSF10, RAX, RBM20, RBM3, RDH16, REM1, RNF32, RNF39, RPA2, RSPO1, RTL1, SCN5A, SCRT1, SEMA6D, SFRP1, SFRP2, SFRP4, SGCE, SHISA2,
SHROOM2, SIM2, SIRPB1, SIRPG, SKOR1, SLC15A1, SLC16A2, SLC45A2, SLC46A2, SLC4A11, SLC6A15, SLC6A5, SLC7A14, SLIT2, SLITRK2, SNCB, SNRPN, SNURF, SNX16, SOWAHC, SOWAHD, SOX11, SOX30, SP5, SP9,
SRRM4, STAC2, SYT5, SYT6, TAL1, TARM1, TBC1D25, TBC1D30, TBX15, TBX18, TBX3, TBX4, TCEAL1, TEKT4, TESC, TEX22, TEX28, TIMM17B, TKTL1, TLX2, TMEFF2, TMEM108, TMEM181, TMEM185B, TMEM200C,
TMEM63C, TMPRSS12, TMSB4X, TOX2, TPTE, TPTE2, TRAPPC12, TRAPPC2, TRHDE, TRIL, TRIM36, TRIM59, TRIML2, TSPYL1, TSPYL5, TSPYL6, TTC14, TTYH1, UGGT2, ULBP1, ULBP2, ULBP3, UNC5D, USH1C, VPS37B,
VSX1, WNK3, WNT10B, WNT2, XCR1, XIAP, YBX2, ZDHHC22, ZFP42, ZFR2, ZNF107, ZNF117, ZNF160, ZNF208, ZNF347, ZNF383, ZNF418, ZNF490, ZNF518A, ZNF557, ZNF558, ZNF569, ZNF582, ZNF595, ZNF665,
ZNF708, ZNF716, ZNF718, ZNF726, ZNF728, ZNF729, ZNF732, ZNF804B, ZNF880, ZNF90, ZNF91, ZNF99, ZPBP2
